PMC5663527-oncotarget-08-83446-s002.xlsx-Table S3C Cynvenio Genes-ABL1 ABL1
Homo sapiens, Enrichr library Rummagene kinases

Study: PMC5663527
Set type: gene sets mined from supplementary tables of open-access papers
Resource: https://rummagene.com/

Genes (49):
- AKT1 (AKT serine/threonine kinase 1)
- ALK (ALK receptor tyrosine kinase)
- APC (APC regulator of Wnt signaling pathway)
- ATM (ATM serine/threonine kinase)
- BRAF (B-Raf proto-oncogene, serine/threonine kinase)
- CDH1 (cadherin 1)
- CDKN2A (cyclin dependent kinase inhibitor 2A)
- CSF1R (colony stimulating factor 1 receptor)
- CTNNB1 (catenin beta 1)
- EGFR (epidermal growth factor receptor)
- ERBB2 (erb-b2 receptor tyrosine kinase 2)
- ERBB4 (erb-b2 receptor tyrosine kinase 4)
- EZH2 (enhancer of zeste 2 polycomb repressive complex 2 subunit)
- FBXW7 (F-box and WD repeat domain containing 7)
- FGFR1 (fibroblast growth factor receptor 1)
- FGFR2 (fibroblast growth factor receptor 2)
- FGFR3 (fibroblast growth factor receptor 3)
- FLT3 (fms related receptor tyrosine kinase 3)
- GNA11 (G protein subunit alpha 11)
- GNAQ (G protein subunit alpha q)
- GNAS (GNAS complex locus)
- HNF1A (HNF1 homeobox A)
- HRAS (HRas proto-oncogene, GTPase)
- IDH1 (isocitrate dehydrogenase (NADP(+)) 1)
- IDH2 (isocitrate dehydrogenase (NADP(+)) 2)
- JAK2 (Janus kinase 2)
- JAK3 (Janus kinase 3)
- KDR (kinase insert domain receptor)
- KIT (KIT proto-oncogene, receptor tyrosine kinase)
- KRAS (KRas proto-oncogene, GTPase)
- MET (MET proto-oncogene, receptor tyrosine kinase)
- MLH1 (mutL homolog 1)
- MPL (MPL proto-oncogene, thrombopoietin receptor)
- NOTCH1 (notch receptor 1)
- NPM1 (nucleophosmin 1)
- NRAS (NRAS proto-oncogene, GTPase)
- PDGFRA (platelet derived growth factor receptor alpha)
- PIK3CA (phosphatidylinositol-4,5-bisphosphate 3-kinase catalytic subunit alpha)
- PTEN (phosphatase and tensin homolog)
- PTPN11 (protein tyrosine phosphatase non-receptor type 11)
- RB1 (RB transcriptional corepressor 1)
- RET (ret proto-oncogene)
- SMAD4 (SMAD family member 4)
- SMARCB1 (SWI/SNF related BAF chromatin remodeling complex subunit B1)
- SMO (smoothened, frizzled class receptor)
- SRC (SRC proto-oncogene, non-receptor tyrosine kinase)
- STK11 (serine/threonine kinase 11)
- TP53 (tumor protein p53)
- VHL (von Hippel-Lindau tumor suppressor)
